Organism: Homo sapiens
Source: miEAA, NPInter mature

microRNAs (2):
hsa-miR-1180-3p, hsa-miR-331-3p

microRNA set: DHX8
